Human adenovirus 65 E2A DNA binding protein
Homo sapiens, Enrichr library Virus-Host PPI P-HIPSTer 2020

Set type: human proteins that interact, or are predicted to interact, with a virus or viral protein
Resource: http://phipster.org/

Genes (31):
- H4C1 (H4 clustered histone 1)
- TRIM28 (tripartite motif containing 28)
- HLA-C (major histocompatibility complex, class I, C)
- YWHAG (tyrosine 3-monooxygenase/tryptophan 5-monooxygenase activation protein gamma)
- FN1 (fibronectin 1)
- NPM1 (nucleophosmin 1)
- CTNNB1 (catenin beta 1)
- YWHAB (tyrosine 3-monooxygenase/tryptophan 5-monooxygenase activation protein beta)
- CDC23 (cell division cycle 23)
- PRPF40A (pre-mRNA processing factor 40A)
- AFMID (arylformamidase)
- H2AC7 (H2A clustered histone 7)
- CDK2 (cyclin dependent kinase 2)
- CSNK2A1 (casein kinase 2 alpha 1)
- SFN (stratifin)
- TCERG1 (transcription elongation regulator 1)
- YWHAQ (tyrosine 3-monooxygenase/tryptophan 5-monooxygenase activation protein theta)
- UBD (ubiquitin like modifier D)
- H2BC21 (H2B clustered histone 21)
- CHERP (calcium homeostasis endoplasmic reticulum protein)
- YWHAE (tyrosine 3-monooxygenase/tryptophan 5-monooxygenase activation protein epsilon)
- YWHAZ (tyrosine 3-monooxygenase/tryptophan 5-monooxygenase activation protein zeta)
- MSN (moesin)
- YWHAH (tyrosine 3-monooxygenase/tryptophan 5-monooxygenase activation protein eta)
- SRC (SRC proto-oncogene, non-receptor tyrosine kinase)
- H2AC4 (H2A clustered histone 4)
- BAG3 (BAG cochaperone 3)
- GRB2 (growth factor receptor bound protein 2)
- UBC (ubiquitin C)
- EP300 (EP300 lysine acetyltransferase)
- APP (amyloid beta precursor protein)
